methionine-tRNA ligase activity (GO:0004825)
Mus musculus, miEAA, GO Annotations indirect mature

microRNAs (2):
mmu-miR-3103-3p, mmu-miR-703
